normal protein localization to spindle
Schizosaccharomyces pombe, PomBase single-locus phenotype annotations

A cell phenotype in which the localization of a protein to the mitotic or meiotic spindle is normal (i.e. indistinguishable from wild type).

Identifier: FYPO:0007865
Synonyms: normal protein localisation to spindle
Parent terms: is a normal protein localization
Child terms with annotated genes: normal protein localization to mitotic spindle midzone (10)

Genes whose perturbation gives this phenotype (1):
- klp9 (kinesin-6 family microtubule motor protein Klp9): klp9delta (deletion, microscopy) PMID:34080538

Further genes annotated to more specific terms (9):
ase1 cdc13 clp1 dis1 imp1 klp2 klp5 klp6 sgo2
